# PMC8792531-13073 2022 1013 MOESM9 ESM.xlsx-13 HEK SARS Vs OC43-SARS HEK Non Redundant EPHA3

Organism: Homo sapiens
Source: Enrichr library Rummagene kinases
Set type: gene sets mined from supplementary tables of open-access papers
Resource: https://rummagene.com/

Genes (82):
ACE2 ALG5 ALG9 ARVCF BAX CCDC28A CCM2 CCZ1 CCZ1B CDH2 CLTC CTBP2 CTSL CTSV DAZ1 DAZ2 DAZ3 DAZ4 DAZL DECR1 DISP2 DNAH2 DNM2 EDC4 EPN1
ERGIC3 ERICH6B F8A1 F8A2 F8A3 FBXW10 FBXW10B GDI2 GNPTAB GNPTG GUCY2D HAPSTR1 IGSF11 INTS12 INTS6 ITFG2 KBTBD7 LUC7L2 LYSET MPLKIP MTMR9 MYH13 NAGPA PDIA6 PEX10
PKHD1L1 PTCH1 RAB7A RFX7 RFXAP RMC1 RNF7 RNH1 SARNP SCAF4 SEC63 SELENOI SLC12A9 SLC30A1 SLC33A1 SLC39A1 SMCHD1 SNX27 STRADA TBC1D7 THAP7 TLNRD1 TMEM11 TMEM39A TP53
URAD VAC14 VPS35 WDR35 WDR81 WDR91 XRN1

Study: PMC8792531
